# Renal tubular acidosis

Organism: Homo sapiens
Source: Enrichr library Rare Diseases GeneRIF ARCHS4 Predictions
Set type: genes associated with a disease
Resource: https://www.ncbi.nlm.nih.gov/gene/about-generif

Genes (200):
RXRA, CPT1A, CLDN4, PHGR1, CNOT12, SLC39A7, CLUH, MISP, CANT1, SDCBP2, INTS1, EPCAM, CAPN5, ARHGEF16, ARFGAP1, EPS8L3, ENTPD8, CRAT, PRR15L, SLC9A3, ISX, NHSL3, WDR81, LAMP1, LGALS3BP,
SLC26A2, ADCY6, MYO1D, MYH14, FAM3D, ZG16, TST, HKDC1, RAB1B, SMG5, POR, BLTP2, CTSD, ACTN4, NFE2L1, CTNND1, PPP1R16A, MUC13, SH3GLB2, SLC36A1, CDH1, CLCA4, CLDN23, B3GNT3, TBC1D9B,
MTMR11, LRP10, PLCB3, CNNM4, MICALL2, GIPC1, CAPN1, CLCA1, OGDH, KLF5, MGAT4B, SLC4A2, DNM2, NIBAN2, AKT1S1, CERS2, SERINC2, MAFK, LYPD8, NR1I2, ASL, ELMO3, ACADVL, GPA33, MOGS,
LASP1, NUCB1, FCGBP, GNA11, ANPEP, RUSF1, CDH17, ANXA11, MAOA, PCYT2, PGAP6, SSH3, CTSA, SEC16A, NAGLU, SELENOP, SLC38A10, JUP, SLC9A2, FAM120A, ERGIC1, AOC1, TPCN1, PDXK, MYO5B,
CLDN7, ADH1C, SLC27A4, ATP1A1, AMDHD2, RRBP1, MYO1C, SURF4, AGPAT3, SEC61A1, FBXW5, MAN1B1, KIF1C, LSR, MINK1, VPS37C, TMEM54, GUCY2C, PLXNB2, SDF4, HDLBP, GPT, SOWAHB, TMEM127, CLPTM1,
ENTPD6, ZSWIM8, SUCLG2, NHERF4, TMBIM1, UPF1, NXPE4, KIAA2013, SPR, CORO1B, GRINA, BSG, ERBB3, TMEM63B, CAPNS1, DNAJC5, EPS8L2, INPPL1, CGN, ELF3, ENTPD5, KRT20, PTPRH, INF2, MST1R,
NBL1, PRSS8, CHMP4B, P4HB, IL13RA1, FXYD3, ANAPC2, PACSIN2, CES2, GAK, PTPA, ATP8B1, FABP1, PKP3, PNPLA6, CLRN3, OGFR, CEP170B, MOGAT2, CYP4F12, SPATA20, SLC26A3, TAOK2, CDX1, HNF4A,
CD151, CDC42BPG, PCNX3, LGALS4, PCK2, AKT1, SPINT1, GAA, CDX2, ST14, ABCD1, APH1A, MVP, TJP3, LRP5, ADAM15, GNB2, HSD11B2, CDC42BPB, TSPAN8, ESRRA, HECTD3, SLC9A1, ZDHHC5, RAB5C
